# pericyte cell differentiation

Organism: Homo sapiens
Source: Gene Ontology annotations
Aspect: biological process
Evidence codes: IEA electronic annotation; ISS sequence or structural similarity

The process in which a relatively unspecialized cell acquires the specialized features of a pericyte cell.

Genes annotated directly (2):
- SPI1 (Spi-1 proto-oncogene): involved in, ISS; IEA
- TGFB2 (transforming growth factor beta 2): involved in, IEA

Further genes annotated to more specific terms (5):
- CD34 (CD34 molecule)
- ACTA2 (actin alpha 2, smooth muscle)
- NOTCH1 (notch receptor 1)
- PDGFB (platelet derived growth factor subunit B)
- OSR1 (odd-skipped related transcription factor 1)

Identifier: GO:1904238
Parent terms: is a cell differentiation
Child terms with annotated genes: mesangial cell differentiation (5)
